LINC01721
Homo sapiens, Enrichr library lncHUB lncRNA Co-Expression

Set type: genes whose expression correlates most with the named gene across public RNA-seq samples
Resource: https://amp.pharm.mssm.edu/lnchub/

Genes (100):
- AKR1D1 (aldo-keto reductase family 1 member D1)
- PLGLB1 (plasminogen like B1)
- HRG (histidine rich glycoprotein)
- TTC39C (tetratricopeptide repeat domain 39C)
- ALB (albumin)
- F12 (coagulation factor XII)
- CYP7A1 (cytochrome P450 family 7 subfamily A member 1)
- GC (GC vitamin D binding protein)
- KLKB1 (kallikrein B1)
- ABCG5 (ATP binding cassette subfamily G member 5)
- OXER1 (oxoeicosanoid receptor 1)
- HAAO (3-hydroxyanthranilate 3,4-dioxygenase)
- INSIG1 (insulin induced gene 1)
- ARG1 (arginase 1)
- F11 (coagulation factor XI)
- GPLD1 (glycosylphosphatidylinositol specific phospholipase D1)
- ABCC6 (ATP binding cassette subfamily C member 6)
- PXMP2 (peroxisomal membrane protein 2)
- RTP3 (receptor transporter protein 3)
- TF (transferrin)
- CFHR1 (complement factor H related 1)
- GBP7 (guanylate binding protein 7)
- VTN (vitronectin)
- KNG1 (kininogen 1)
- SERPING1 (serpin family G member 1)
- AGXT (alanine--glyoxylate aminotransferase)
- SLC2A2 (solute carrier family 2 member 2)
- TFR2 (transferrin receptor 2)
- SPRYD4 (SPRY domain containing 4)
- HSD17B13 (hydroxysteroid 17-beta dehydrogenase 13)
- ITIH4 (inter-alpha-trypsin inhibitor heavy chain 4)
- SLC51A (solute carrier family 51 member A)
- SLC10A1 (solute carrier family 10 member 1)
- CPN2 (carboxypeptidase N subunit 2)
- MLXIPL (MLX interacting protein like)
- INHBC (inhibin subunit beta C)
- SERPIND1 (serpin family D member 1)
- SDS (serine dehydratase)
- C8B (complement C8 beta chain)
- PROC (protein C, inactivator of coagulation factors Va and VIIIa)
- F7 (coagulation factor VII)
- SLC38A4 (solute carrier family 38 member 4)
- C2 (complement C2)
- SARDH (sarcosine dehydrogenase)
- AMBP (alpha-1-microglobulin/bikunin precursor)
- SLC22A25 (solute carrier family 22 member 25)
- PLGLB2 (plasminogen like B2)
- SERPINC1 (serpin family C member 1)
- PIPOX (pipecolic acid and sarcosine oxidase)
- ABCG8 (ATP binding cassette subfamily G member 8)
- LPA (lipoprotein(a))
- FGGY (FGGY carbohydrate kinase domain containing)
- UGT2B15 (UDP glucuronosyltransferase family 2 member B15)
- SERPINA7 (serpin family A member 7)
- SERPINA4 (serpin family A member 4)
- APOA1 (apolipoprotein A1)
- MTHFS (methenyltetrahydrofolate synthetase)
- CYP4F2 (cytochrome P450 family 4 subfamily F member 2)
- CFHR2 (complement factor H related 2)
- AKR1C8 (aldo-keto reductase family 1 member C8)
- ITIH3 (inter-alpha-trypsin inhibitor heavy chain 3)
- ANG (angiogenin)
- KCNJ4 (potassium inwardly rectifying channel subfamily J member 4)
- PROZ (protein Z, vitamin K dependent plasma glycoprotein)
- GCAT (glycine C-acetyltransferase)
- ST20-MTHFS (ST20-MTHFS readthrough)
- TMPRSS6 (transmembrane serine protease 6)
- PON1 (paraoxonase 1)
- CPB2 (carboxypeptidase B2)
- A1BG (alpha-1-B glycoprotein)
- SLC22A7 (solute carrier family 22 member 7)
- FETUB (fetuin B)
- APOC3 (apolipoprotein C3)
- SLC38A3 (solute carrier family 38 member 3)
- G6PC1 (glucose-6-phosphatase catalytic subunit 1)
- GLS2 (glutaminase 2)
- F9 (coagulation factor IX)
- HSD17B6 (hydroxysteroid 17-beta dehydrogenase 6)
- SLC22A1 (solute carrier family 22 member 1)
- SERPINA10 (serpin family A member 10)
- HPX (hemopexin)
- CRIP3 (cysteine rich protein 3)
- GJB1 (gap junction protein beta 1)
- C8A (complement C8 alpha chain)
- HORMAD2 (HORMA domain containing 2)
- RBP4 (retinol binding protein 4)
- SLC27A5 (solute carrier family 27 member 5)
- GLYCTK (glycerate kinase)
- RIDA (reactive intermediate imine deaminase A)
- RDH16 (retinol dehydrogenase 16)
- TDO2 (tryptophan 2,3-dioxygenase)
- NR1I3 (nuclear receptor subfamily 1 group I member 3)
- F2 (coagulation factor II, thrombin)
- PLG (plasminogen)
- FTCD (formimidoyltransferase cyclodeaminase)
- UGT2B4 (UDP glucuronosyltransferase family 2 member B4)
- ITIH1 (inter-alpha-trypsin inhibitor heavy chain 1)
- MASP2 (MBL associated serine protease 2)
- F13B (coagulation factor XIII B chain)
- IL27 (interleukin 27)
